Curated Gene Ontology annotations of one organism
Evidence codes: ISS sequence or structural similarity

plasma membrane (cellular component, GO:0005886)
- MC1R (Melanocyte-stimulating hormone receptor): located in, ISS

Organism: Saimiri oerstedii
